Gene set: FOXK2
Species: Homo sapiens
Database: Harmonizome dataset JASPAR Predicted Human Transcription Factor Targets 2025
Description: forkhead box K2. The protein encoded by this gene contains a fork head DNA binding domain. This protein can bind to the purine-rich motifs of the HIV long terminal repeat (LTR), and to the similar purine-rich motif in the interleukin 2 (IL2) promoter. It may be involved in the regulation of viral and cellular promoter elements. [provided by RefSeq, Jul 2008] (NCBI Entrez Gene Database, 3607)
Link: https://ncbi.nlm.nih.gov/gene/3607
Set type: transcription factor
Association: target gene-transcription factor associations predicted using known transcription factor binding site motifs
Measurement: association by computational motif search

Genes (2037):
H4C15, H3C7, ZIM3, CLEC1B, H2BC4, VAPB, SCN3A, PCDHA2, CDH19, ACVR1B, DUT, NPVF, ZBTB10, BUB1B-PAK6, TCEAL6, IFNA16, SPATA17, MSTN, OR5M1, RGS1, PMEL, HEPACAM2, TRIM64, KRTAP2-2, OR5D14,
ST6GALNAC3, AMY2B, NMUR2, CASD1, MAGED1, OR5V1, PDE8B, VPS53, GDI2, PTRH2, CALM1, COPS2, SYNPO2, GULP1, PTP4A1, SULT1C4, CDC73, FDCSP, BCHE, TSHB, KLHL4, POU5F1B, FABP9, WASF2, KRTAP2-3,
BTN3A3, OR4P4, PCDHGA5, PNKD, SSR3, MAGEA9, ADH7, EYS, CLEC2A, LINC02762, ABHD12B, PLRG1, ASAH2, MS4A12, SUPT20HL2, TRIM51G, CNGB3, ST18, IFNA10, TAAR6, NOX3, STEAP2, SLCO1B1, LPAR4, GNAT3,
A1CF, TLR1, STARD5, SLC16A4, CFH, CRYAB, KLRC4, CHAC2, GJA9, OPN1MW3, PCDHA8, LRP12, DEFB132, ABCB1, ZC2HC1B, CLDN10, METAP2, SMIM9, TJAP1, NAGK, SDR42E2, SH3BGRL, FOLR3, RASL12, ACSL5,
GLYATL3, HVCN1, KIAA0408, ATAD2, F9, GALP, SELE, ATXN1L, MBL2, IFNA21, NCKAP5, OR10A7, KCNRG, TOR1AIP1, TAFA2, CYP4A22, DECR1, BPNT1, IFNA7, CSNK2A2IP, VTA1, JARID2, TMEM258, FEN1, ZNF233,
LRRK2, ASB4, RPL27, ZNF532, ICOS, HEATR9, H2AC11, HEATR1, OR4D11, CCR5AS, CENPVL1, RPP30, TBP, CTNNB1, ANTXR2, PRIMPOL, KRTAP9-6, OR4B1, SLC22A1, OR4F29, OR4F21, OR4F16, SERPINA9, CP, GALNT5,
BAAT, FBN2, DSPP, OR4A15, PYDC5, PITRM1, MRAS, RIPOR2, NHLH2, TRIM23, ARMCX5-GPRASP2, SLC25A46, GRXCR2, PSKH2, OR2G6, JAM3, SH3RF2, SPDYA, UFL1, SLITRK5, SPNS1, EVI2A, VRK1, RAD52, GSTA2,
RFESD, GARIN6, KANSL1, COMMD3-BMI1, EPCIP, SLC11A1, MBTPS2, AGXT, FGB, OR8K5, AGTR2, RAB9A, SLCO1C1, EIF1AY, SEPTIN7, TYRP1, CRYGS, TM9SF4, TENT2, PTPRC, KRTAP19-1, SYTL5, JPT1, TAS2R40, EXOC1,
CD2, PCDHA10, NPIPB11, WWTR1, DORIP1, PHF20L1, OR5K4, TIFA, GSTO1, FMC1-LUC7L2, FGFBP2, EIPR1, ASNS, FHIP2B, UGT2A1, KRTAP3-3, MUC15, KRTAP20-2, PBLD, HRNR, CD3E, ZNF577, SOS1, OR4A47, TMEM165,
SPTLC3, CTSV, MMP12, CYP7A1, SERPINB10, OR2F2, ZNF705A, ASB17, SLAMF7, IFNA17, COL28A1, TANK, OR8U1, CEP15, IFIT1B, NDNF, FPGT-TNNI3K, RGS21, GPR63, LMO3, HMGN3, SPEF1, DCSTAMP, RCAN3, KDM5D,
TIPARP, DMTF1, TOX4, MARVELD2, NMI, SRY, MPZ, NUDT19, ARL6IP5, BRS3, BCAS2, SPDL1, OOSP1, OR2T33, EID1, SSX2B, CUL1, SLC16A9, H3-3A, IRGM, TTC21B, SPRY3, CPNE1, ARHGEF10, KRTAP5-7,
CXCL5, CCDC190, CLDN18, IL3RA, INTS2, NUDT13, ZSWIM4, EXOSC2, YIPF4, ZNF397, INMT, TMEM207, MPG, H3-5, KLK14, KLF17, KRTAP19-4, OR2L13, ANKRD12, NCAPG, PHF8, TET2, IFNG, PEX5, SLC71A1,
SUCO, UGT2B7, ARID5B, CPA2, UBL7, PCDHB9, SELENOV, OR4K13, SH3BGRL2, DEF8, CDKAL1, SLC38A3, DRC8, CATSPERB, CHTOP, THEM5, SPX, GPR65, EFCAB13, UGT3A1, HOXC12, VN1R1, MYRIP, HERC2, PRKG2,
CT83, SMIM17, TGFB2, STK24, ABI3BP, NIPSNAP3A, CLEC4G, SWT1, NDRG1, STX7, GLMN, SLC17A4, ZPBP, KLRK1, THBS1, DUSP11, PNISR, ZNF451, COLEC12, USP18, HMGCR, MBTPS1, CUBN, TTF2, SERPINE3,
DNAJB11, DTHD1, NLGN4Y, STX19, CWC27, KRTAP11-1, BMPER, ZNF3, MMP8, CALCR, OR10J5, VIM, BPIFB1, KRTAP9-9, IFIT2, KRTAP9-2, HECTD2, DDR1, C3, STOML3, RTN4IP1, EPG5, HSFX3, ACVR2A, DHRS7,
TAS2R16, MAPRE2, NT5C1B-RDH14, MAGOHB, BICC1, MIS18BP1, EPHB1, SPANXN3, YIPF6, LILRB1, MED28, WASH8P, SULT1E1, RADX, PAX5, PABIR3, TMPRSS11D, TSPAN7, GPR45, CDKN1B, KIT, H4C7, OR2M3, ZNF217, OPN3,
FAM25G, OR8J1, MAGEA8, GBA3, POLR3E, ZNG1E, KCTD18, CCT2, ATP13A5, OR5T2, DEFA4, KCTD3, FAM186A, GATB, OR8H3, ZFX, OR5W2, NOX4, OR5T3, TTC36, MRPL30, PDHA2, AASDHPPT, TSPAN6, DMRTA1,
MYT1L, CPAMD8, KDM2B, THYN1, ACAD8, DCLRE1B, RAPGEF4, CMTM3, ATAT1, EHHADH, RNF43, MAGED2, UGT2B28, VSNL1, FMN1, KRTAP9-8, TINAG, RSRC1, AGO3, WAS, ABCA9, AKR1C4, EIF3C, MAP1B, TLR7,
SCYGR2, PFKM, FABP4, PCDHGA10, TDRD3, OR2A5, TFAP2D, AMY1C, ANKRD55, NRM, SMR3B, VEPH1, PPP1R9A, OR1J4, ACOD1, SCLT1, FBXL15, PIK3C2G, TRIM59, GLRX5, NPIPB7, OR6C75, OR10AG1, ASDURF, CYLC1,
IGSF23, TRIP4, CYYR1, PCLAF, STRIT1, CPE, SPATA46, GALNT3, TLCD5, TTLL3, HTR3E, PTGER2, REXO2, IFNA1, BRIP1, FMO4, GNAO1, MYH8, DUS4L, SLITRK6, STK31, OR4C6, IKZF3, SPMIP2, WASHC3,
FSHB, ZBTB38, MAN1C1, KLRF1, SLC9B2, SRD5A3, USP30, TAX1BP1, TCP11, OR5A2, LIPI, S100PBP, GFRAL, DTNA, CA9, RAB26, SLC39A6, LY6S-AS1, TTBK1, FAM234B, PHOX2B, HLA-B, OR2M2, IMMP2L, TMPRSS11A,
LRRC4C, TMEM94, WBP2, RASGRP1, GLYAT, RAB29, CDH11, PRR23D2, EED, HTN3, GCG, NREP, F2RL2, CCDC149, CTSC, SGPP2, HINFP, TRIM22, OPRM1, OR4Q2, MGST1, CTR9, AKR1C1, LACTB2, GZMA,
CD200R1, SLC5A2, NPIPB12, ANKRD49, MRE11, ALPK1, TCEAL2, OR4F17, CROCC, UBAP1L, EYA1, LAMB4, OR7E24, CDC7, PTHLH, KLRC4-KLRK1, RTP5, OR2T7, CSF2RA, TLL1, CAPNS1, PREX2, GSTM5, CRADD, GOLGA1,
PPDPFL, SNURF, SCN2A, NRAS, FXR1, ZNF334, SLC9C1, TDRD15, WASHC4, TMT1A, SNX8, KRT7, SPICP3, TAF11L11, GPR137B, BET1, FAAH2, PRPS1L1, WDR36, FAM237B, ZMYND11, MIER3, PSMA7, MNDA, DGKB,
COBLL1, ERC1, TMEM182, SLC10A4, SLC67A2, ZNF136, ALG10B, FGA, CCDC82, JRKL, SLC19A1, SLC1A7, LDLR, A4GNT, RXFP2, PSMB6, XPOT, SLC22A9, POLR1B, NCBP1, WTAP, TSTD2, LOC105378220, SPANXB1, OR2L5,
CDKN2C, DYNC1I2, PPIB, MAB21L1, ZBED6, MYCT1, ZC3H11A, SOCS2, KANK1, ABHD5, CHRNA1, ADAM20, VPS41, PABPC5, RBL1, ELMOD2, PPP1R3A, ZSCAN16, MMP7, MEP1B, KRT222, FMO1, IFNW1, TRIM77, ENPP5,
LAIR2, NISCH, CLEC4M, SNX12, LUM, CASP1, ZNF283, GOLGA8S, GOLGA8F, HLA-DOA, SF3B1, PDE4D, H2AC6, SPACA3, RORA, ELAC1, TOGARAM2, NPNT, RNF19A, CHMP7, DDC, OR5AN1, NPIPB3, NPIPB4, SEMA3C,
FAM177B, CASP5, DSCAM, PFN2, SMIM36, NMRAL1, ZNF562, ECM2, UBE2U, ERCC8, NDUFAF2, DNAAF4, TMEM108, GSTM1, PMF1-BGLAP, SUMO4, RDM1, LARP1B, PSMD1, LXN, TAFA1, SCYGR3, ADD3, FBXW8, RRP12,
PGAM4, USO1, PNRC1, MAP3K19, TCP11X2, OR8H2, HIGD2A, TRIM6-TRIM34, IFNA4, FKBP7, FBXO45, TLR6, DCAF8L2, CREBZF, SCGB1A1, IRF1, DNAJB6, OR11H1, OR11H12, OR4K14, UST, EXTL3, RGPD1, OR52E2, ACSM6,
TCIM, SSB, IDS, TTC5, RNASE7, OR4C12, IGBP1, RFPL4A, FUT8, CTSS, TAS2R19, CEACAM21, CHGA, IGSF1, POU1F1, PRORP, MC5R, P2RX3, S1PR1, CLDN2, CD99, IL9R, KIR2DS2, KRTAP5-11, FAM162A,
ASB18, FCRL1, GSN, OR5P2, BLNK, SSX4, CRNN, DEFB105B, CAPNS2, PGAP1, TMIGD3, KLHL6, AHSA1, SLFN12, SUGCT, EBF1, PARP11, NKAPD1, ERI3, AWAT2, CNGA4, FHIP1B, LOXL2, GLB1L3, IFI16,
PPP4R4, TMEM98, MAML3, ABCA8, GHRL, SUZ12, REEP3, SREK1IP1, OR10H4, ADPRH, ARRDC2, TCEANC2, LHFPL5, ZNF518A, NXPE1, PRKAR2B, GPRC6A, UNC119B, DDX3X, AP1AR, MC3R, KRT1, WFDC11, TCHHL1, EHBP1,
KIF14, CDK1, IMPG1, OR1L8, GPM6A, BPIFB4, KLHL41, MED23, ABCA6, ENPP3, TOPBP1, ADRA1A, OR8A1, ICE1, LRRTM4, CLVS1, DLC1, NUP133, OR2A7, PCDHA5, PHC3, PERP, LSAMP, ADAM28, ANXA1,
SPACA1, AGFG1, CXXC4, ZSCAN5A, GKN2, ADARB1, NT5M, STEAP1, GOLGA4, IGSF8, P2RY10, CUTC, OR2D3, MSR1, FAM174B, DEFB115, TPO, TRIM44, FETUB, OR5B12, MTF2, TERB2, FDFT1, SPANXN4, SLC30A10,
FTSJ1, ENTHD1, ZFHX4, SLCO1A2, POLR3G, CDC14A, KIFBP, WWOX, MS4A2, APELA, PRRT1, TMPRSS15, CCDC43, RGS18, S100A9, TMEM41B, TRNP1, CEP63, ARHGAP28, DDX5, ASF1A, SIN3B, MYPN, SMIM31, UBE3C,
TRIM39, MRGPRX2, RGL4, NUMB, DNAAF1, KISS1, CCDC50, USP45, NUP35, AMY1B, TCEANC, FYCO1, FAM47C, MDM2, SMARCA2, ABCC9, HNF1A, ARL14EP, KLRC2, FLAD1, SLCO1B3-SLCO1B7, LGMN, RAB14, PLAC8, FBXL4,
CFLAR, OR51L1, PECAM1, OR10J1, OBI1, MRPL49, CFC1B, FAU, PCNA, STXBP3, ASCL5, ZNF410, FNDC9, EMP1, GORASP2, MLNR, MOV10, KBTBD13, PTPMT1, CITED2, KRTAP9-3, XPO7, ZDHHC2, CRIPTO3, MPP4,
SLC16A11, CR1, QRSL1, MYCBP2, EHF, ITLN1, IL17F, H2AC4, PTCH1, CMBL, CASQ2, SIAH1, CMC4, MRPL32, EXO1, RNF185, RIMKLB, VANGL1, AMTN, SCN9A, CRLS1, PHAX, HSPA4L, NOX1, EEF1B2,
APPBP2, NDUFS1, LCA5, GNPDA1, FAM47E-STBD1, ZAR1, RPE65, MTFMT, S100A13, PRSS58, OR2W1, UQCRHL, RPS27L, ZNF165, ERLN, OR6C76, PSMA2, NDUFS7, PRRG4, EVI5, UBA5, CEP192, PRPF18, PRELID2, TMEM144,
OCLN, SAMSN1, DYDC1, H2AC14, MAN2A2, PPP2R5B, CNOT2, BMP10, CXCR6, SECISBP2L, CD36, ADAMTS13, MBNL2, OR5B17, SLC19A3, ADAD1, DEFB114, CMSS1, RXFP1, OR5D18, SMIM8, KCNJ8, OR4N4, FBXW10, OSGEP,
KIF5A, OR4N4C, CENPN, OR10G7, OTOL1, PLXNA4, OR1L6, RCOR3, ATP13A1, OR10X1, PPP3CA, SAMD3, TYRO3, CYP4Z1, BHMT2, FAM3B, TMEM200A, RB1CC1, ABCA10, MYLK4, ARHGEF26, ANO5, TMEM209, PHC1, ZNF670,
CCDC198, PATL2, B2M, NUSAP1, IZUMO1, TOR3A, MRPL37, RHBDD1, GPHB5, OR3A2, OGFOD2, CBL, GUCY2F, TUBGCP5, UTP4, OR1R1, SLC61A1, ERGIC2, KRTAP20-3, MYL1, CABCOCO1, NOX5, BRPF3, ZNF852, OR5H6,
CALHM4, PDE1A, ZNF674, OR2AJ1, DDX49, SPINK7, DNAJC25, DNAJC25-GNG10, PPIAP39, CTSK, MAPK7, CA3, SGK3, STYK1, LRRC28, GNE, SEL1L, WDR75, OR4E2, FCGR1A, LCE1C, PLEKHG7, TMEM236, CCNI2, CD83,
EIF2S3B, SNCAIP, EIF4EBP3, KIF6, OR51M1, MACIR, IL26, FBXL22, NUTM2G, SCN8A, THEMIS, FCRL5, CSRP3, OR5H2, SPDYE18, FASTKD3, NTS, NECTIN3, HGS, TRIM16, DPH5, CC2D2B, AARD, B3GALT2, KRT20,
OR5K2, ITGA1, PELO, KLRD1, NPIPB8, SLC17A8, MRLN, PCDHGB7, NAE1, TRIB3, TAS2R8, DIRAS3, EPC1, CRISP3, ENAM, MROH9, EXT1, TCTN2, RAB9B, OR5H1, NIPAL3, TAGLN3, IFT88, MAGED4, GAPT,
XIAP, DDX59-AS1, TRIML1, POTEB, GHR, TOP2A, TRIM26, ATP6V0B, SH2D1B, PKIA, CLEC4E, SLC7A3, TMPRSS11B, MSANTD3, OTX2, SLC18B1, LYPLAL1, KRT39, CDC37L1, PELI3, EXOC6, ACOT6, MS4A3, BZW1, LINC02210-CRHR1,
ELP2, NUMA1, LRTOMT, LRRC51, MARK1, PDCD6IP, PNLIPRP2, AGAP9, RAD54B, TSC22D2, OTOGL, ADA2, MMAA, TPD52L3, OR5B3, TMEM50A, TIGAR, ANKRD37, TMPRSS13, ZNF567, ANKRD45, ZNF614, OR12D1, MT1HL1, BLOC1S4,
PDE6C, RSRP1, MCMDC2, KAT14, CCNP, ZNF546, HSF2, PDE7B, HLA-DQB2, SCUBE2, ITGBL1, CCPG1, TMEM260, PIERCE2, DNPEP, AOAH, GSTA1, OR2L3, OR5AK2, CSNK2B, NXPE4, PLN, RAP1B, IL2RA, ANKUB1,
SUMF1, IPMK, RASSF3, RBM7, NRP2, MCF2, CHMP2B, ASCL3, ALDH8A1, LCOR, MRPS30, PRKD1, ANO6, LSM6, UGT2B11, ZNF550, FCRLB, RIPK2, OR4N2, ABCB11, KDM4F, RPAIN, KRT10, PRDX5, CSTPP1,
CLCA2, CDY1, CDY2A, ITFG1, SIPA1L2, NRROS, PIGX, OR2T12, XAGE2, CD84, ZNF483, RBM46, IFNA6, MRPL10, LRRC46, TREML2, CHST7, GLRB, PRICKLE1, BDP1, IL17D, YPEL1, OR8J3, MARCKS, SETD9,
OR56A5, CASP2, CHST4, RCBTB1, PATE2, SPINK8, VLDLR, ERLIN1, GPR82, TCEAL4, HMGCS2, TMEM52B, LGSN, GPHN, DRC7, NMBR, AGPS, PPIAL4A, PPIAL4C, PMPCB, DIPK1B, PCSK2, ZBBX, SPANXN1, FEM1C,
RNASE3, RNASE2, IL17RD, TFEC, OR7A5, PPRC1, OR7C1, TOMM20L, TMEM141, BSPRY, OR1A1, OMA1, DNAAF3, TNFAIP2, MT1B, ADH6, PRSS35, OLR1, GANC, SINHCAF, ABCE1, OR6C70, ZNF892, ARRDC4, CDK8,
COMMD3, CABS1, OR13C4, PDS5B, CAMSAP3, INPP4A, LLPH, CFAP47, PCDHB10, TCF7L2, DCTN6, GSTA3, SYCP2L, JADE2, C8A, TRAM1L1, ZNF484, GAGE12B, OR2L8, FCRL4, ODAM, AGR2, ACKR4, BARD1, ANGPTL7,
KLHL20, CHPT1, DBF4, TNK1, LACC1, EQTN, PARP9, RTCA, GAPDHS, RHCE, CILK1, KRABD4, MAGEH1, SERPINB11, PIK3R4, EIF3B, SPINT4, KCNS2, PLA2G4A, TAF13, KRT85, DENND2B, GFI1B, WHAMM, RSPH14,
RAB36, MS4A13, ABLIM3, CTAGE8, CTAGE15, CAV1, APOL3, ZNF564, GTF2I, FZD1, CGGBP1, SEMG2, OR11H7, CSN1S1, SC5D, RND3, RBM12B, NOS1AP, PARK7, ARHGAP11B, ARHGAP11A-SCG5, CD300LG, IHO1, CCDC175, ACSM3,
PCDHA11, DDX53, SMC3, TRPC1, TMPO, TRIQK, LIX1, TMEM135, NIM1K, HSD17B4, TMEM167A, CCL23, CCDC14, SMIM30, TMPRSS11F, MED20, PCDHB16, PIK3CA, KRTAP10-7, ALKBH8, DCAF8, MAT2B, BRDT, PCDHGB6, DEFB125,
FAM81B, RAB12, OR2T6, PHF13, CRTAP, RHOJ, RPS6KC1, ARHGAP15, PDPK1, TMEM128, BMP2, SLC45A2, SPANXA2, CRISP1, SLFNL1, SEMA6D, FBXO48, CNTF, DIPK2A, SEC23A, VPS13A, MUC19, PCDHB4, MELK, LEAP2,
SPEM1, MIGA1, HERPUD2, TMEM14C, FGG, KLHL29, TRMO, COMMD10, SAP30, SERPINB5, DHX38, SNTG1, ZNF513, CHIA, MACC1, YPEL5, ADAM18, OR7D4, UNC13B, NDUFAB1, SLC38A6, CEP350, TRMT5, ZNF548, CHD8,
ZNF683, GPATCH2, RAB27B, PPIAL4E, SATL1, ARHGAP29, KRTAP9-4, ZNF711, KCNJ1, ZSWIM8, APOBEC1, ETNK1, RPS3, CR2, TGM3, RNF150, NARS2, OR14J1, KCNJ13, GRINA, ERICH3, OR10G8, ZNF391, CD69, ZNF551,
TRAPPC12, ZFP69B, OR5F1, LUC7L2, MRNIP, RALGAPA1, INPP1, STX8, CFAP52, AASDH, TACR1, OR5H14, TBC1D3I, NCKAP1L, TYW5, IFNA13, MAIP1, PLCD4, NDUFS6, KRTAP13-1, CALHM5, ZNF268, ITGA6, FSD2, OR6C2,
CLASP1, CDK16, TNIP3, SAA2, LRRN4CL, POLG2, SP140L, LYPD5, AGR3, CDC27, TUSC3, TNFSF13B, LIPF, RCAN1, OR2A42, CD9, PCDHA9, ITPRID1, OR2AK2, NMNAT2, CCDC148, NELL2, SYT4, ZNF791, FAM156A,
PCDHB5, KIFAP3, EMILIN2, ASB9, NCK2, SPINK13, MYH15, MTNR1B, SUFU, FGF13, NCAM1, KRTAP9-7, ZNF488, SPON1, REPIN1, UBE2B, APOA2, OVGP1, RMND5B, RAI14, CDKL3, PKHD1, TMLHE, MCUB, EPCAM,
HYLS1, C1QTNF7, GOLGA7B, TAS1R1, KCNS3, PRXL2A, YIF1B, ZNF24, IRAK1BP1, TBC1D12, ACOX3, WDR64, RRAGB, TLR8, ROBO2, PIK3C3, FRY, TRAK2, INVS, TATDN3, MDH1B, FASTKD2, MAPK6, RBPJ, LRIT3,
SKA1, DYNLRB2, PDE6G, RNF183, PRKG1, NEIL2, FBXO40, SLC7A9, SULF1, MEF2C, SMIM40, TRIM51, RNASE8, ANXA13, DLAT, KDM4D, CDC42SE2, LANCL3, SNAI2, ETV1, CWC15, CYP2E1, KPRP, DRC2, TMEM140,
LYRM1, PATE4, EIF4A2, LAMB3, XRCC1, PCDHGB2, RPS15A, PNLIPRP3, NLRP14, ZNF214, CENPF, RPLP1, HIF1A, BDNF, TBC1D22A, RNASE11, KLHL8, FCRL6, BPY2B, DYNC2LI1, OMD, BPY2, N4BP2, SELPLG, MTMR2,
SSRP1, ARHGEF7, FAM168B, LYG2, ARHGEF6, TIMM50, VSIG4, SND1, OR5AR1, OSMR, LHCGR, RBAK-RBAKDN, TRUB1, MSRB2, PLPPR3, NPEPL1, DLX4, IL10RB, ZNF793, OR1A2, TRIM15, HPGDS, RBM17, BORA, MZT1,
KCTD11, NAPEPLD, GOLGA6D, GOLGA6B, GOSR2, DDX18, GCC2, HIKESHI, SPMIP7, OR52E8, FNDC3A, SLC18A1, GPR15, GIMAP2, TRO, LIN52, C1QTNF9, PI3, ATP6V0A4, CBLN2, BPY2C, PSMD7, KIR3DL1, ATF3, KLF8,
PLEKHA8, CEP41, KRTDAP, INSL5, POC1B-GALNT4, NUP205, AOX1, OR4C13, SLC35A1, PYROXD1, NBPF12, CFI, UTRN, GPR150, FAM209A, HSD17B13, LCE5A, LPL, IGFL4, RPRD2, ZWILCH, NIPAL1, EBLN1, MS4A10, BTG4,
GPR146, RTP1, RARS1, ASIC2, PCDHB11, EIF5AL1, PMEPA1, KCNK10, TAS2R4, PCDHB12, WWP1, FLG, LINC02560, LRFN3, SUPT20HL1, MLC1, FLRT3, RCE1, TMEM212, GBP7, IFNA14, KRTAP19-6, HTR2A, CARD16, GUCA1ANB-GUCA1A,
EXOSC1, SEMA6A, ZDHHC16, WIPF2, YJU2B, QDPR, IFT56, TMCO2, CTRC, TMEM64, NECAB1, IRF4, A2M, ABCG2, SLC35G1, MAP1LC3C, CNOT10, FSTL5, ELF3, RTRAF, PRCP, BTRC, CD226, PCDHB3, DNAJC15,
SLC39A10, CCNT2, ARTN, PSMB1, TECRL, CDKN2B, FBXO22, RAB6D, PYHIN1, CPQ, DEFB103A, TARBP2, E4F1, UBE2Z, ALS2, JPH2, GJA1, CUL5, ACOT2, SPANXN2, ADRM1, ZFP30, CSDE1, ZC3HC1, GOLGA8T,
GOLGA8Q, GOLGA8N, GOLGA8H, GOLGA8J, PDSS2, DEFB113, DNAJC28, TIA1, OR9A2, SMC4, CRTAM, AZGP1, BNIP1, CENPH, CA1, GABRR3, TMEM218, LDLRAD3, PLK1, HOXA6, AIFM2, CD300LD, ZIC1, STMN2, MAP2K5,
DPT, KRTAP24-1, MMP10, CD101, DCK, PRR9, NOP16, WNT16, SCPEP1, PSMA5, CHL1, PAK4, CCR3, ZNF800, IFITM3, WBP2NL, COL22A1, ABCD3, MED12L, DNAH8, SETDB1, OR5AL1, LAS1L, PCDHGB5, PPP1R12B,
IFT54, OIT3, SLC37A1, PAQR3, LCA5L, RAB34, OR9G9, HTATSF1, IFTAP, VAMP4, DYNLL2, KCNK16, SDHAF4, SLC17A3, GPAT2, SLC43A3, TUBB6, MRFAP1L2, LMOD2, KNSTRN, CGN, TMEM168, FBXO28, SEC24D, DPEP2,
MYL12B, KDM3A, BCL2A1, KIR2DS4, HSD17B10, RAVER2, TPCN2, CCNB1IP1, FOSL2, FAM124A, H2BC12L, REG4, ARHGEF38, CYLC2, SOX6, H2BC17, FAM204A, CLNS1A, CCDC66, LGALS3, GPR143, TAAR2, HOXD11, ZNF610, SNAPC1,
FBXO15, IL1A, ABHD17C, GUCA1C, ZNF396, DIPK1A, COA3, OSTC, UTP3, MAGEA2B, RAMP2, NT5C, FAM13B, SELENOP, CAPN7, PLPP6, ZFYVE16, DYTN, UBAP2L, SAV1, SNX2, ALDH6A1, OR51F1, DZIP3, CIP2A,
KIR3DL2, KBTBD8, TSACC, LRRC39, BTLA, NDFIP2, SYT9, ZNF35, ZFP91, LPXN, CDRT15L2, GPR55, HABP2, MS4A7, MS4A14, APOOL, PCMTD2, RWDD2A, LACTBL1, HAS3, TRIM61, OR4F6, TNFAIP1, IFT20, RFPL4AL1,
MKRN3, DNAJC5B, PCDHA7, ALDH1L2, JAML, THSD4, SOX17, RUNX2, VN1R4, ARMCX1, LARS2, RBP4, TNFSF10, TPRN, ADH1B, VIRMA, OR10T2, SCN1A, DNAH6, RBM28, ANGPT2, KGD4, PROC, AQP9, COQ10B,
AZIN2, LCN15, OR2AP1, TMEM71, FPR2, ATP1A3, ADGRF1, ATP5PB, ENO3, ATXN3L, OCM2, OR10K1, KCMF1, LRRN3, CORO7-PAM16, OR56A1, KCNK2, FUT4, GID4, NUDCD1, ATPAF2, OR11H4, PIWIL4, RRH, DEUP1,
DDRGK1, P2RY12, NPBWR1, KRTAP4-5, DEGS2, FCER1G, TIMM21, EFHC1, PAQR8, ATL1, SPRR4, PIH1D2, DHX29, MTREX, CFAP119, TPBG, TRDN, CNOT6, LSM5, NUDC, AVL9, UMAD1, HCRT, ACP3, TBCE,
MS4A6E, TAS2R46, ITGB4, FAM47B, GATM, AFG2B, RAP2C, FOXD4L3, HYPK, AQP3, MAGEA12, OAS1, CSAG1, ZBED8, PNLIP, EID2B, SOX4, IDI2, OR13A1, B3GALNT2, PRDM1, HAO1, MAPK8, SRD5A1, DENND4A,
NSUN2, LRRC74B, HSPA9, GALK2, BFSP2, ANAPC16, AFF1, UGT1A9, RNF182, HADHB, MED25, SQOR
